Gene list: CDC42BPG IDG kinase ARCHS4 coexpression
Species: Homo sapiens
Database: Enrichr library ARCHS4 IDG Coexp
Set type: genes whose expression correlates most with the named gene across public RNA-seq samples
Resource: http://amp.pharm.mssm.edu/archs4

Genes (299):
A4GALT, ABHD11, AC005779.2, ACTN4, ADAM15, ADGRF4, AGR2, AGRN, AKAP17A, AKT1, ALDH3B2, ALS2CL, AMDHD2, ANAPC2, ANO9, AP000350.10, AP1M2, APH1A, APOL1, AQP3, ARFGAP1, ARHGAP39, ARHGAP40, ARHGEF16, ARHGEF34P,
ARHGEF5, ASZ1, ATP13A1, ATP1A1, ATP2C2, ATP6V1B1, ATP8B1, B3GNT3, B4GALNT3, BAIAP2, BAIAP2L1, BAIAP2L2, BCAM, BCL9L, BICDL2, BRD1, C1orf116, CAMSAP3, CANT1, CAPN1, CAPN9, CASZ1, CBARP, CBLC, CCDC78,
CCDC85C, CCL11, CD2AP, CDC42BPB, CDC42EP5, CDC50B, CDH1, CDH3, CDS1, CELSR1, CEP170B, CGN, CKMT1A, CLDN16, CLDN3, CLDN4, CLDN7, CLTB, CLUH, CMTM4, CNKSR1, CNNM4, CNOT12, CORO1B, CPSF1,
CRACR2B, CRYBG2, CTNND1, CYB561, CYP2F1, DAB2IP, DCAF12L1, DDR1, DDX23, DNM2, DSP, EHBP1L1, EHF, EIF4G1, ELF3, ELMO3, ENTPD2, ENTR1, EPCAM, EPHB4, EPN3, EPPK1, EPS8L1, EPS8L2, ERBB3,
ESRP1, ESRP2, ESRRA, EVPL, EZR, F11R, FASN, FHIP2B, FLNB, FOXA1, FUT3, FXYD3, GALNT3, GATA3, GIPC1, GJB3, GNB2, GRAMD4, GRHL2, GSE1, HDGF, HID1, HNRNPUL2-BSCL2, HR, HSPB1,
IL17C, INAVA, INF2, ING2, INO80E, INPPL1, INTS1, IRF6, ITGB4, ITPKC, ITPR3, JAG2, JUP, KIAA1671, KIF1C, KIFC2, KLF5, KRT18, KRT19, KRT8, KRT80, LAD1, LAMA5, LARGE2, LLGL2,
LRFN3, LRP5, LSR, LYPD3, MACROD2, MAL2, MAP3K6, MAP7, MAPK13, MARK2, MBLAC1, MGAT4B, MICALL2, MINK1, MISP, MLPH, MPZL2, MROH1, MST1R, MTA1, MTHFSD, MUC1, MUC20, MUC4, MYH14,
MYO1D, MYO5B, NACC1, NCOR2, NECTIN1, NECTIN4, NHERF1, NHSL3, NIBAN2, NUMA1, NUS1P2, OSBP, OVOL1, PCDH1, PCNX3, PERP, PEX6, PIEZO1, PIK3CB, PKP1, PKP3, PLA2G4F, PLCB3, PLEKHA7, PLEKHG6,
PLEKHN1, PLXNB1, PLXNB2, POLR3D, PPL, PPP1R11, PPP1R13L, PPP1R16A, PROM2, PROSER2, PRR12, PRR15, PRRC2A, PRRC2B, PRSS22, PRSS8, PTPRF, PTPRU, PWWP2B, RAB11FIP1, RAB1B, RAB25, RABL6, RAI1, RAPGEFL1,
RARG, RBBP8NL, RCC1, RHBDF1, RHOD, RHOT2, RHOV, RHPN1, RIPK4, RP11-1212A22.1, RP11-6J24.3, RP11-956J14.2, RPS6KA4, RRBP1, RTEL1-TNFRSF6B, S100A14, SACK1E, SACK1G, SACK1H, SCAF1, SCNN1A, SCNN1B, SCRIB, SDC1, SEC16A,
SEMA3F, SEMA4B, SERINC2, SFN, SH3GLB2, SHROOM3, SIPA1L3, SLC2A4RG, SLC44A4, SLC9A1, SMARCD2, SOWAHB, SPDEF, SPINT1, SPINT2, SPTBN2, SREBF1, SSH3, ST14, STARD10, TACSTD2, TBC1D9B, TJP2, TJP3, TMA16,
TMC4, TMEM125, TMEM184A, TMEM259, TMEM54, TMEM63B, TNRC18, TPD52, TPRN, TRAF7, TRIM29, TSPAN1, UPF1, USP36, VPS37C, VWA1, WWC1, ZBTB7B, ZDHHC5, ZMIZ2, ZNF395, ZNF512B, ZNF750, ZNF777
